Gene list: Myotonia
Species: Homo sapiens
Database: Enrichr library DisGeNET
Set type: genes associated with a disease
Resource: https://www.disgenet.org

Genes (11):
HINT1, CACNA1A, CLCN1, VMA21, SCN4A, HSPG2, PFKM, LIFR, DMPK, MBNL1, CNBP
